Organism: Gallus gallus
Source: Gene Ontology annotations
Aspect: biological process
Evidence codes: IBA biological aspect of ancestor; IEA electronic annotation

Genes annotated directly (1):
- MTHFS (methenyltetrahydrofolate synthetase): involved in, IEA

Shown not to apply (1):
- PM20D2 (peptidase M20 domain containing 2): involved in, IBA

GO term: folic acid catabolic process
The chemical reactions and pathways resulting in the breakdown of folic acid, pteroylglutamic acid.
Identifier: GO:0046657
Synonyms: folate catabolic process; folate catabolism; folic acid breakdown; folic acid catabolism; folic acid degradation; vitamin B9 catabolic process
Parent terms: is a folic acid-containing compound catabolic process; is a water-soluble vitamin catabolic process; is a dicarboxylic acid catabolic process; is a folic acid metabolic process
